Organism: Homo sapiens
Source: miEAA, NPInter mature

microRNAs (57):
- hsa-miR-373-3p
- hsa-miR-4311
- hsa-miR-152-3p
- hsa-miR-302b-3p
- hsa-miR-3152-3p
- hsa-miR-4295
- hsa-miR-302c-3p
- hsa-miR-372-3p
- hsa-miR-519c-3p
- hsa-miR-17-3p
- hsa-miR-520b-3p
- hsa-miR-19b-1-5p
- hsa-miR-301a-3p
- hsa-miR-1243
- hsa-miR-125b-2-3p
- hsa-miR-4307
- hsa-miR-3129-5p
- hsa-miR-330-3p
- hsa-miR-302e
- hsa-miR-22-3p
- hsa-miR-520c-3p
- hsa-miR-19a-3p
- hsa-miR-301b-3p
- hsa-miR-766-3p
- hsa-miR-382-3p
- hsa-miR-520e-3p
- hsa-miR-519a-3p
- hsa-miR-130b-3p
- hsa-miR-134-5p
- hsa-miR-762
- hsa-miR-519b-3p
- hsa-miR-33a-3p
- hsa-miR-485-3p
- hsa-miR-199a-3p
- hsa-miR-148a-3p
- hsa-miR-3666
- hsa-miR-454-3p
- hsa-miR-520d-3p
- hsa-miR-302d-3p
- hsa-miR-130a-3p
- hsa-miR-621
- hsa-miR-1976
- hsa-miR-7-2-3p
- hsa-miR-1287-5p
- hsa-miR-3185
- hsa-miR-4257
- hsa-miR-34a-3p
- hsa-miR-34c-5p
- hsa-miR-520a-3p
- hsa-miR-4273
- hsa-miR-3118
- hsa-miR-302a-3p
- hsa-miR-326
- hsa-miR-148b-3p
- hsa-miR-3119
- hsa-miR-592
- hsa-miR-128-3p

microRNA set: DAD1
